Organism: Gallus gallus
Source: Gene Ontology annotations
Aspect: biological process
Evidence codes: IEA electronic annotation

Genes annotated directly: involved in, IEA (4):
GAS6, GATA3, PDE12, TROVE2

GO term: cellular response to interferon-alpha
Any process that results in a change in state or activity of a cell (in terms of movement, secretion, enzyme production, gene expression, etc.) as a result of an interferon-alpha stimulus. Interferon-alpha is a type I interferon.
Identifier: GO:0035457
Synonyms: cellular response to leukocyte interferon; cellular response to lymphoblast interferon; cellular response to lymphoblastoid interferon
Parent terms: is a response to interferon-alpha; is a cellular response to cytokine stimulus
